Bilateral intracerebral calcifications
Homo sapiens, Human Phenotype Ontology gene annotations

Deposition of calcium salts on both sides of the cerebrum.

Identifier: HP:0005671
Synonyms: Bilateral intracranial calcifications
Parent terms: is a Cerebral calcification

Genes with this phenotype in their diseases (1):
- ECM1 (extracellular matrix protein 1): lipoid proteinosis (OMIM:247100)
